Organism: Drosophila melanogaster
Source: Gene Ontology annotations
Aspect: biological process
Evidence codes: IEA electronic annotation; IGI genetic interaction; IMP mutant phenotype

Genes annotated directly (5):
- kl-2 (male fertility factor kl2): involved in, IEA
- btv (beethoven): involved in, IEA
- Arl2 (ADP ribosylation factor-like 2): involved in, IMP PMID:26953351
- Tbcd (Tubulin-binding cofactor D): involved in, IGI with Arl2 PMID:26953351
- Dhc98D (Dynein heavy chain at 89D): involved in, IEA

Further genes annotated to more specific terms (101):
- Aladin (aladin)
- alphaTub67C (alpha-Tubulin at 67C)
- ana2 (anastral spindle 2)
- aPKC (atypical protein kinase C)
- asl (asterless)
- asp (abnormal spindle)
- aurA (aurora A)
- aurB (aurora B)
- ball (ballchen)
- borr (borealin-related)
- CG12010 (uncharacterized protein)
- CG13137 (uncharacterized protein)
- CG2104 (uncharacterized protein)
- CG42383 (uncharacterized protein)
- CG42399 (uncharacterized protein)
- CG8509 (uncharacterized protein)
- chb (chromosome bows)
- Chro (Chromator)
- cnn (centrosomin)
- cno (canoe)
- ctp (cut up)
- cv-c (crossveinless c)
- DCTN1-p150 (Dynactin 1, p150 subunit)
- DCTN2-p50 (Dynactin 2, p50 subunit)
- DCTN6-p27 (Dynactin 6, p27 subunit)
- del (deadlock)
- Det (Deterin)
- dgt2 (dim gamma-tubulin 2)
- dgt3 (dim gamma-tubulin 3)
- dgt4 (dim gamma-tubulin 4)
- dgt5 (dim gamma-tubulin 5)
- dgt6 (dim gamma-tubulin 6)
- Dhc64C (Dynein heavy chain 64C)
- dlg1 (discs large 1)
- dpa (disc proliferation abnormal)
- Dred (Dctn1-related)
- dsh (dishevelled)
- Eb1 (Eb1)
- Elp1 (Elongator complex protein 1)
- Elp2 (Elongator complex protein 2)
- Elp3 (Elongator complex protein 3)
- Elp4 (Elongator complex protein 4)
- Elp5 (Elongator complex protein 5)
- Elp6 (Elongator complex protein 6)
- feo (fascetto)
- gammaTub23C (gamma-Tubulin at 23C)
- gammaTub37C (gamma-Tubulin at 37C)
- htt (huntingtin)
- Incenp (Inner centromere protein)
- insc (inscuteable)
- Invadolysin (invadolysin)
- jar (jaguar)
- Klp10A (Kinesin-like protein at 10A)
- Klp3A (Kinesin-like protein at 3A)
- Klp61F (Kinesin-like protein at 61F)
- Klp67A (Kinesin-like protein at 67A)
- l(2)gl (lethal (2) giant larvae)
- Lis-1 (Lissencephaly-1)
- Lkb1 (Lkb1 kinase)
- mars (mars)
- mei-38 (meiotic 38)
- mgr (merry-go-round)
- Mgtor (Megator)
- Mink (Mitotic spindle and nuclear protein)
- msd1 (mitotic spindle density 1)
- msd5 (mitotic spindle density 5)
- msps (mini spindles)
- mst (misato)
- mud (mushroom body defect)
- Mzt1 (Mitotic spindle organizing protein 1)
- ncd (non-claret disjunctional)
- nudE (nudE)
- Orc2 (Origin recognition complex subunit 2)
- Orc5 (Origin recognition complex subunit 5)
- p47 (p47)
- Patronin (patronin)
- pav (pavarotti)
- PCNA (Proliferating cell nuclear antigen)
- pins (partner of inscuteable)
- polo (polo)
- pont (pontin)
- Ptpa (Phosphotyrosyl phosphatase activator)
- RacGAP84C (Rac GTPase activating protein at 84C)
- Ran (Ran)
- ric8a (ric8a)
- Rok (Rho kinase)
- sau (sauron)
- Slik (Sterile20-like kinase)
- sofe (sister of feo)
- spas (spastin)
- sub (subito)
- Sumo (Small ubiquitin like modifier)
- tacc (transforming acidic coiled-coil protein)
- Tap42 (Two A-associated protein of 42kDa)
- TER94 (Transitional endoplasmic reticulum 94)
- tum (tumbleweed)
- Vhl (von Hippel-Lindau)
- wac (wee Augmin)
- wake (wide awake)
- Wdr62 (WD repeat domain 62)
- wisp (wispy)

GO term: microtubule cytoskeleton organization involved in mitosis
Any microtubule cytoskeleton organization that is involved in mitosis.
Identifier: GO:1902850
Synonyms: microtubule cytoskeleton organisation involved in mitosis; microtubule dynamics involved in mitosis
Parent terms: is a microtubule cytoskeleton organization; is a mitotic cell cycle process
Child terms with annotated genes: mitotic spindle organization (80); establishment of mitotic spindle localization (32)
